microRNA set: Galnt7
Species: Mus musculus
Database: miEAA, miRTarBase mature

microRNAs (4):
- mmu-miR-324-3p
- mmu-miR-30e-5p
- mmu-miR-136-5p
- mmu-miR-26a-5p
